# hypomyelinating leukoencephalopathy

Organism: Rattus norvegicus
Source: Alliance of Genome Resources disease annotations
Evidence codes: IEA electronic annotation

An autosomal dominant cerebellar ataxia that is characterized by nystagmus, spasticity, and a distinct pattern of MRI abnormalities.

Associated genes (2):
- Kars1 (lysyl-tRNA synthetase 1): implicated via orthology, IEA based on KRS1 (Sce)
- Vps11 (VPS11 core subunit of CORVET and HOPS complexes): implicated via orthology, IEA based on vps11 (Dre)

Identifier: DOID:0050987
Parent terms: is a autosomal dominant cerebellar ataxia; is a Leukoencephalopathies
